GO term: sister chromatid segregation
Species: Rattus norvegicus
Database: Gene Ontology annotations
Description: The cell cycle process in which sister chromatids are organized and then physically separated and apportioned to two or more sets.
Identifier: GO:0000819
Parent terms: is a chromosome organization; is a nuclear chromosome segregation
Child terms with annotated genes: mitotic sister chromatid segregation (139); sister chromatid biorientation (4)
Aspect: biological process
Evidence codes: IBA biological aspect of ancestor; IEA electronic annotation; ISO sequence orthology

Genes annotated directly (3):
- Lats1 (large tumor suppressor kinase 1): involved in, IEA; ISO
- Top2a (DNA topoisomerase II alpha): involved in, IBA
- Top2b (DNA topoisomerase II beta): involved in, IBA

Further genes annotated to more specific terms (140):
Aaas, Abraxas1, Abraxas2, Akap8, Akap8l, Ankrd53, Arhgef10, Aurkb, Bccip, Becn1, Bod1, Ccdc61, Ccdc66, Ccnb1, Cdc20, Cdc23, Cdca8, Cdt1, Cenpc, Cenpe, Cenpi, Cep192, Champ1, Chek2, Chmp1a,
Chmp1b, Chmp2a, Chmp2b, Chmp3, Chmp4b, Chmp4c, Chmp5, Chmp6, Chmp7, Cit, Ckap2l, Clasp2, Cltc, Cul3, Dctn2, Dis3l2, Eml3, Eml4, Espl1, Flna, Golga2, H3f3a, H3f3al3, H3f3b, H3f3bl2,
Ino80, Kansl1, Kansl3, Katnb1, Khdc3, Kif11, Kif14, Kif15, Kif18a, Kif18b, Kif22, Kif23, Kif2a, Kif2c, Kif3b, Kif4a, Kifc1, Klhl22, Knl1, Knstrn, Kntc1, Kpnb1, Lsm14a, Mad2l1, Map10,
Map9, Mapre1, Mis12, Misp, Mybl2, Mzt1, Ncapd2, Ncapd3, Ncapg, Ncapg2, Ncaph, Ncaph2, Ndc80, Nek2, Nipbl, Nsl1, Nudc, Nuf2, Nup62, Nusap1, Pam, Phf13, Pibf1, Pinx1, Plk1,
Poldip2, Ppp2r1a, Prc1, Prickle1, Psrc1, Rab11a, Racgap1, Ran, Rangrf, Rb1, Rhoa, Rrs1, Seh1l, Ska1, Ska2, Ska3, Smc1a, Smc2, Smc3, Smc4, Spag5, Spdl1, Spice1, Stag1, Stag2,
Tex14, Tpx2, Ttk, Ttn, Tubg1, Tubg2, Ube2m, Uhrf1, Vps4a, Vps4b, Wapl, Wrap73, Zfp207, Zw10, Zwint
